Organism: Homo sapiens
Source: miEAA, miRPathDB GO Biological process mature

microRNAs (2):
hsa-miR-487b-3p, hsa-let-7g-3p

microRNA set: glutamate receptor signaling pathway
